Organism: Mus musculus
Source: Gene Ontology annotations
Aspect: cellular component
Evidence codes: ISO sequence orthology

Genes annotated directly (1):
- Nefh (neurofilament, heavy polypeptide): located in, ISO

GO term: basal proximal dendrite
Any dendrite in a dendritic tree that emerges near the basal pole of a neuron (e.g. in bipolar neurons, basal dendrites are either on the same side of the soma as the axon, or project toward the axon), and which is the closest to the cell body of the neuron (the soma).
Identifier: GO:0150017
Parent terms: is a basal dendrite; is a proximal dendrite
